MLLT3
Homo sapiens, Harmonizome dataset Pathway Commons Protein-Protein Interactions

myeloid/lymphoid or mixed-lineage leukemia (trithorax homolog, Drosophila); translocated to, 3.  (NCBI Entrez Gene Database, 4300)

Link: http://www.ncbi.nlm.nih.gov/gene/4300
Set type: interacting protein
Association: protein-protein associations from low-throughput or high-throughput protein-protein interaction data
Measurement: association by data aggregation

Genes (119):
- ACACA (acetyl-CoA carboxylase alpha)
- ACIN1 (apoptotic chromatin condensation inducer 1)
- AFF1 (ALF transcription elongation factor 1)
- AFF3 (ALF transcription elongation factor 3)
- AFF4 (ALF transcription elongation factor 4)
- AIP (AHR interacting HSP90 co-chaperone)
- AP3B1 (adaptor related protein complex 3 subunit beta 1)
- AP3D1 (adaptor related protein complex 3 subunit delta 1)
- AP3M1 (adaptor related protein complex 3 subunit mu 1)
- AP3S1 (adaptor related protein complex 3 subunit sigma 1)
- APP (amyloid beta precursor protein)
- APPBP2 (amyloid beta precursor protein binding protein 2)
- ATAD3A (ATPase family AAA domain containing 3A)
- BCOR (BCL6 corepressor)
- C1orf35 (chromosome 1 open reading frame 35)
- CADM1 (cell adhesion molecule 1)
- CBX8 (chromobox 8)
- CCNT1 (cyclin T1)
- CCNT2 (cyclin T2)
- CDC37 (cell division cycle 37, HSP90 cochaperone)
- CDK12 (cyclin dependent kinase 12)
- CDK15 (cyclin dependent kinase 15)
- CDK6 (cyclin dependent kinase 6)
- CDK9 (cyclin dependent kinase 9)
- CLNS1A (chloride nucleotide-sensitive channel 1A)
- CSNK2A1 (casein kinase 2 alpha 1)
- CSNK2A2 (casein kinase 2 alpha 2)
- CSNK2B (casein kinase 2 beta)
- CWC22 (CWC22 spliceosome associated protein)
- CWC27 (CWC27 spliceosome associated cyclophilin)
- DCAF1 (DDB1 and CUL4 associated factor 1)
- DDB1 (damage specific DNA binding protein 1)
- DHX15 (DEAH-box helicase 15)
- DKC1 (dyskerin pseudouridine synthase 1)
- DOT1L (DOT1 like histone lysine methyltransferase)
- DPY30 (dpy-30 histone methyltransferase complex regulatory subunit)
- DYNLL1 (dynein light chain LC8-type 1)
- EAF1 (ELL associated factor 1)
- EAF2 (ELL associated factor 2)
- EEF1A1 (eukaryotic translation elongation factor 1 alpha 1)
- EEF2 (eukaryotic translation elongation factor 2)
- EIF2B2 (eukaryotic translation initiation factor 2B subunit beta)
- EIF2B4 (eukaryotic translation initiation factor 2B subunit delta)
- ELL (elongation factor for RNA polymerase II)
- ELL2 (elongation factor for RNA polymerase II 2)
- ELL3 (elongation factor for RNA polymerase II 3)
- ENY2 (ENY2 transcription and export complex 2 subunit)
- EPB41L1 (erythrocyte membrane protein band 4.1 like 1)
- EPB41L2 (erythrocyte membrane protein band 4.1 like 2)
- EPB41L3 (erythrocyte membrane protein band 4.1 like 3)
- FGFR1 (fibroblast growth factor receptor 1)
- FGFR4 (fibroblast growth factor receptor 4)
- FKBP5 (FKBP prolyl isomerase 5)
- GID8 (GID complex subunit 8 homolog)
- GPATCH8 (G-patch domain containing 8)
- HEXIM1 (HEXIM P-TEFb complex subunit 1)
- HEXIM2 (HEXIM P-TEFb complex subunit 2)
- HSP90AA1 (heat shock protein 90 alpha family class A member 1)
- HSP90AB1 (heat shock protein 90 alpha family class B member 1)
- HSP90B1 (heat shock protein 90 beta family member 1)
- HSPA12A (heat shock protein family A (Hsp70) member 12A)
- KANK1 (KN motif and ankyrin repeat domains 1)
- KMT2A (lysine methyltransferase 2A)
- LARP7 (La ribonucleoprotein 7, transcriptional regulator)
- LRIF1 (ligand dependent nuclear receptor interacting factor 1)
- LRRK2 (leucine rich repeat kinase 2)
- LYAR (Ly1 antibody reactive)
- MCM6 (minichromosome maintenance complex component 6)
- MED26 (mediator complex subunit 26)
- MEPCE (methylphosphate capping enzyme)
- MLLT1 (MLLT1 super elongation complex subunit)
- MLLT10 (MLLT10 histone lysine methyltransferase DOT1L cofactor)
- MLLT6 (MLLT6, PHD finger containing)
- NAF1 (nuclear assembly factor 1 ribonucleoprotein)
- NIPBL (NIPBL cohesin loading factor)
- NRF1 (nuclear respiratory factor 1)
- NUMA1 (nuclear mitotic apparatus protein 1)
- PAF1 (PAF1 component of Paf1/RNA polymerase II complex)
- PCGF1 (polycomb group ring finger 1)
- PIP4K2A (phosphatidylinositol-5-phosphate 4-kinase type 2 alpha)
- PIP4K2B (phosphatidylinositol-5-phosphate 4-kinase type 2 beta)
- PIP4K2C (phosphatidylinositol-5-phosphate 4-kinase type 2 gamma)
- PLA2G12A (phospholipase A2 group XIIA)
- PNN (pinin, desmosome associated protein)
- PRMT5 (protein arginine methyltransferase 5)
- PRP4K (pre-mRNA processing factor kinase PRP4K)
- PTN (pleiotrophin)
- RANBP9 (RAN binding protein 9)
- RBFA (ribosome binding factor A)
- RBM48 (RNA binding motif protein 48)
- RIF1 (replication timing regulatory factor 1)
- RNF2 (ring finger protein 2)
- RNPS1 (RNA binding protein with serine rich domain 1)
- RPS15 (ribosomal protein S15)
- SAP18 (Sin3A associated protein 18)
- SCML1 (Scm polycomb group protein like 1)
- SCOC (short coiled-coil protein)
- SETD1A (SET domain containing 1A, histone lysine methyltransferase)
- SGK1 (serum/glucocorticoid regulated kinase 1)
- SIRT1 (sirtuin 1)
- SKP1 (S-phase kinase associated protein 1)
- SNRPB (small nuclear ribonucleoprotein polypeptides B and B1)
- SRRM1 (serine and arginine repetitive matrix 1)
- SRRM2 (serine/arginine repetitive matrix 2)
- STIP1 (stress induced phosphoprotein 1)
- TAF2 (TATA-box binding protein associated factor 2)
- TBP (TATA-box binding protein)
- TRAP1 (TNF receptor associated protein 1)
- TRRAP (transformation/transcription domain associated protein)
- VANGL1 (VANGL planar cell polarity protein 1)
- WDR26 (WD repeat domain 26)
- WDR77 (WD repeat domain 77)
- YWHAB (tyrosine 3-monooxygenase/tryptophan 5-monooxygenase activation protein beta)
- YWHAE (tyrosine 3-monooxygenase/tryptophan 5-monooxygenase activation protein epsilon)
- YWHAG (tyrosine 3-monooxygenase/tryptophan 5-monooxygenase activation protein gamma)
- YWHAH (tyrosine 3-monooxygenase/tryptophan 5-monooxygenase activation protein eta)
- YWHAQ (tyrosine 3-monooxygenase/tryptophan 5-monooxygenase activation protein theta)
- ZC3H18 (zinc finger CCCH-type containing 18)
- ZRANB2 (zinc finger RANBP2-type containing 2)
